GO term: androstan-3-alpha,17-beta-diol dehydrogenase (NAD+) activity
Species: Xenopus tropicalis
Database: Gene Ontology annotations
Description: Catalysis of the reaction: NAD+ + androstan-3-alpha,17-beta-diol = 17-beta-hydroxyandrostan-3-one + NADH + H+.
Identifier: GO:0047044
Parent terms: is a steroid dehydrogenase activity, acting on the CH-OH group of donors, NAD or NADP as acceptor
Aspect: molecular function
Evidence codes: IBA biological aspect of ancestor; IEA electronic annotation

Genes annotated directly (2):
- dhrs9 (dehydrogenase/reductase (SDR family) member 9): enables, IBA
- hsd17b10 (hydroxysteroid (17-beta) dehydrogenase 10): enables, IEA
